FBXO33 (Homo sapiens): relations recorded in MSigDB transcription factor motif sets

FBXO33 has its expression controlled by ATF1; ELK1; MYC; SP1.